Relations of Homo sapiens CHGA in MSigDB transcription factor motif sets, through Pathway Commons

CHGA has its expression controlled by ESRRA; FOXO4; LEF1; MYB; NF1; REST; SF1.